Organism: Danio rerio
Source: ZFIN single-gene phenotypes, by affected structure or process
Aspect: zebrafish anatomy

Genes whose perturbation gives this phenotype (2):
- fgf10a (fibroblast growth factor 10a): (poorly differentiated) AB + MO3-fgf10a ZDB-PUB-140220-17
- fgf3 (fibroblast growth factor 3): (neurogenesis decreased occurrence) fgf3<t26212/t26212>; nl6Tg ZDB-PUB-140220-17

Phenotype: vagal placode 1
Epibranchial placode that gives rise to vagal ganglion 1.
Identifier: ZFA:0001297
Parent terms: is a epibranchial placode
